Organism: Homo sapiens
Source: Harmonizome dataset DISEASES Text-mining Gene-Disease Association Evidence Scores
Set type: disease
Association: gene-disease associations from automated text-mining of biomedical literature
Measurement: association by text-mining

Genes (53):
- STS (steroid sulfatase)
- ARSH (arylsulfatase family member H)
- VCX3B (variable charge X-linked 3B)
- VCX3A (variable charge X-linked 3A)
- PUDP (pseudouridine 5'-phosphatase)
- VCX (variable charge X-linked)
- VCX2 (variable charge X-linked 2)
- VCY1B (variable charge Y-linked 1B)
- VCY (variable charge Y-linked)
- FLG (filaggrin)
- XG (Xg glycoprotein (Xg blood group))
- TGM1 (transglutaminase 1)
- SUMF1 (sulfatase modifying factor 1)
- SULT2A1 (sulfotransferase family 2A member 1)
- NLGN4X (neuroligin 4 X-linked)
- CD99 (CD99 molecule (Xg blood group))
- ARSA (arylsulfatase A)
- PTER (phosphotriesterase related)
- GJB4 (gap junction protein beta 4)
- GNPTAB (N-acetylglucosamine-1-phosphate transferase subunits alpha and beta)
- ASMT (acetylserotonin O-methyltransferase)
- IVL (involucrin)
- SLC4A11 (solute carrier family 4 member 11)
- ARSL (arylsulfatase L)
- KRT12 (keratin 12)
- TACSTD2 (tumor associated calcium signal transducer 2)
- CHST6 (carbohydrate sulfotransferase 6)
- GNPAT (glyceronephosphate O-acyltransferase)
- MBTPS2 (membrane bound transcription factor peptidase, site 2)
- PGD (phosphogluconate dehydrogenase)
- KRT86 (keratin 86)
- KRT6A (keratin 6A)
- KRT3 (keratin 3)
- IKBKG (inhibitor of nuclear factor kappa B kinase regulatory subunit gamma)
- ALDOA (aldolase, fructose-bisphosphate A)
- TOB1 (transducer of ERBB2, 1)
- ALDH3A2 (aldehyde dehydrogenase 3 family member A2)
- GJB3 (gap junction protein beta 3)
- SGSH (N-sulfoglucosamine sulfohydrolase)
- UBIAD1 (UbiA prenyltransferase domain containing 1)
- COL7A1 (collagen type VII alpha 1 chain)
- SHOX (SHOX homeobox)
- KRT17 (keratin 17)
- KRT16 (keratin 16)
- TNC (tenascin C)
- KRT10 (keratin 10)
- KRT1 (keratin 1)
- AMELY (amelogenin Y-linked)
- AMELX (amelogenin X-linked)
- ANOS1 (anosmin 1)
- BGN (biglycan)
- TGFBI (transforming growth factor beta induced)
- GOLPH3 (golgi phosphoprotein 3)

Gene set: x-linked ichthyosis
OMIM mapping confirmed by DO. [LS]. (Human Disease Ontology, DOID_1700)
